Organism: Homo sapiens
Source: ChEA3 tissue library, hematopoietic
Content: genes co-expressed with the factor in samples of this tissue

Co-expressed genes (300):
PODXL, SLCO2A1, EVX1, SALL1, PRTG, SOX17, DIO3, HAND1, CLDN6, NKX1-2, SP6, MYL7, OR7E101P, FTH1P2, BAMBI, KRT8, FBN2, SHISA6, ACTC1, RPRM, KRT16P2, SFRP2, KRT16P1, SP5, CST1,
FLRT3, BMP4, ITLN2, COL11A1, APLNR, CST2, HAPLN1, OR5H5P, MATN3, KRT16P3, LRRN1, IRS4, FREM2, GJA1, NTS, ZIC3, ARHGAP40, LHX1, SPRY4, KRT18, SYTL5, FTH1P15, TENM3, CCKBR, COL4A6,
COL26A1, NES, CFC1B, PITX2, CDX2, ISM1, TBXT, CST4, LYPD6, PEG10, ALPK3, RSPO2, GATA4, TRABD2B, CNTNAP2, ANO4, LIN28B, SLC39A2, MAGEB17, CGNL1, GATA6, TEAD2, ANKRD1, LAMA1, CRIPTO,
FLT1, CFC1, NLGN4X, GPR37, CACNA2D2, PRR9, CALCR, VANGL2, GPRC5B, MYO3A, IGF2BP1, GLI3, VSTM2B, RHOBTB3, EFS, FBN3, HAS2, RP11-359E7.3, P3H2, SHISA3, MSX2, SLC7A8, RP11-40A7.2, GSTA2, SIPA1L2,
RSPO3, CDH2, KLHL4, ATP12A, FRAS1, BMP2, FGF19, EMX1, TUBB2B, WLS, FBLN2, COL5A2, NRK, RAB15, KB-1269D1.8, AFDN, MMP15, KRT8P36, GRID2, HCN4, FSCN1, MCHR1, HEY2, SOX9, LEFTY2,
ITGAV, GRP, PWWP3B, DAB2IP, BMPER, KDR, DAG1, IL17RD, ADAMTS12, CAMSAP3, COL18A1, COL4A1, SMAD6, GJA5, RBM24, CDH11, OR7E105P, RCOR2, PMP22, NXPH2, CER1, SERPINH1, OR7E103P, MAP1B, PCDH10,
FZD7, PCDHA12, RP5-901A4.4, AMOTL2, NUAK1, FERMT2, TEAD1, CYP26A1, SEPTIN10, TNC, COL5A1, CLDN34, SC5D, LEFTY1, DSP, RP5-1155K23.4, FBXL7, ADORA1, DGKK, GPC4, SEMA6A, OR52A1, ART5, EPHA2, KITLG,
L1TD1, ZIC2, NAP1L1P1, CTD-2537I9.19, FIBIN, PCDHA11, HSPB8, FIGNL2, PDPN, DLG5, ST6GALNAC3, ALG1L7P, PCDH7, NRP2, SLC2A3, TMEM88, TFAP2C, EPPIN-WFDC6, FLNC, PTPRG, PRSS35, KRT8P37, E2F6P1, ADGRL2, DOK4,
SCD, COLEC12, FAM184A, RASSF10, EOMES, RAB3B, EPS8L2, GSC, VRTN, MDK, OLFM2, OR7E93P, CECR2, ITGB1, LGR4, ACE2, IGSF3, COL4A2, CD276, ARHGEF16, IGDCC3, CAP2, ZNF423, FGF10, DISP3,
SALL3, CRABP2, PCDHGB7, TNNC1, SMARCA1, CRB2, DAB1, TRIM71, BMP10, TFAP2A, MYOCD, FBLN1, ADAMTS19, RBPMS2, DMRTA2, LRIG3, SMTNL2, ZNF532, SLC7A3, SP8, BMPR1A, TRPA1, ENTREP1, RASL12, RP11-746P2.3,
TMEM229A, COL13A1, LDB2, GPRIN2, NCKAP1, CSTP2, PTPN21, FAM20A, GPC6, PTPRU, PCDHGC4, EFNB2, MSANTD3-TMEFF1, CACNG7, ADRA2C, NAV2, TUBB2A, NLGN4Y, GLRA4, PRIMA1, ID4, HMGA2, TGFB2, SGCG, PERP,
ZFP42, LGR5, SH3PXD2B, MYH10, CNN3, PALM3, FGFR1, KRT18P28, LRRN4, ALPK2, LRRK1, MEX3A, ARHGAP42, FRZB, TBX3, INPP5F, PTPRF, LOC102724560, FBXO2, MYO10, FOXA2, SALL4, SEPTIN11, ADAM19, NLGN2

Transcription factor: LIN28A (lin-28 RNA binding posttranscriptional regulator A)
